hsa-miR-3150b-3p
Homo sapiens, Harmonizome dataset TargetScan Predicted Conserved microRNA Targets

Link: http://www.targetscan.org/cgi-bin/targetscan/vert_70/targetscan.cgi?mirg=hsa-miR-3150b-3p
Set type: microRNA
Association: target gene-microRNA associations predicted using conserved miRNA seed sequences
Measurement: association by computational motif search

Genes (219):
KLHL29, SLAMF7, UBE2QL1, RTL5, ATG14, SLC25A17, SHTN1, ARHGEF12, CNOT2, TAF9B, TCF12, CPSF7, HMGB3, MAPK8IP3, HBP1, UBP1, OTUD6A, RLBP1, BLMH, CDK17, FRZB, GALNT16, ODF4, FOXJ2, BRD4,
ZNF652, MKLN1, CASC3, IMPDH1, ASCL1, RHBDD1, PBX2, EMP1, ZBTB39, ENTPD4, SHFL, GPX6, IGSF9B, LUZP1, PURB, SF1, UHMK1, DAZAP2, KAT7, FOXK1, PHC3, SPON1, BACE1, BRIP1, SIT1,
VAT1L, CDH6, OPN4, GPR61, MMP11, SIRT3, RPRD1B, TRIM62, LRRC15, UTP15, MARK2, TENM2, DTX1, HPSE, AFF4, FRMD7, NPNT, ARID2, CHRDL1, DCX, NEK8, RCAN2, HOMER2, PAX2, CBX6,
MAP3K9, SIX3, SNPH, VOPP1, CELSR2, GRSF1, CDIN1, ADCYAP1, TAMALIN, RALGAPB, PTPN5, PDGFA, PDE1B, NXN, TUBB, GRIN2D, LFNG, GRIP2, NKAIN2, TANC2, CPLX3, COL11A2, ANKRD6, CD47, TRIM39,
PHOX2B, GLG1, DLG1, EID1, APBA1, SUSD5, TAF8, STRN4, PTP4A2, DDX31, CNTFR, NFE2L1, PARM1, AHDC1, NOL4L, NAV1, SAP30L, NRAS, CD300LG, DIAPH1, AP1G1, GRIK3, IKZF4, STK38L, PITPNA,
ABLIM3, ADCYAP1R1, GFRA2, NSFL1C, ADPRH, CASZ1, ARPIN-AP3S2, AP3S2, CARMIL3, GFRA3, E2F2, TAOK1, FIGNL2, GFOD2, RAB2A, SP6, HIF3A, BEND4, HUWE1, CAMK2D, IPO5, POU2F2, ST3GAL2, CPEB2, LIMS2,
MICALL1, KRT72, KDM5C, P2RX7, MPP2, SPTBN4, GGT7, CREB3L2, DHDDS, RBFOX2, AHCY, ZFYVE28, NCOA3, MBD6, AGAP3, TAT, ARF5, PREX1, PARVA, CALHM1, SMG6, UBXN7, LIF, ZFYVE1, TLK2,
FOXP4, DNAJB2, EIF5A, AREL1, FAM53C, PRX, ANKRD52, IGFBP5, CADM4, SLCO2B1, MAZ, NACC1, FOSB, ZIC4, LSAMP, SHANK3, BAZ2A, AOC3, RAB3B, KCMF1, RNF222, GSK3B, RUNX1T1, TRPS1, QKI,
OSBPL6, SNX27, MYLK4, KCNJ10, ZDHHC9, CPLX2, NFIA, UBFD1, METTL8, HAP1, INO80D, CACNG2, ILRUN, CUX1, TMEM127, ESS2, SPN, PLEKHM3, HEMK1
